ZNF341 (Homo sapiens): relations recorded in MSigDB transcription factor motif sets

ZNF341 has its expression controlled by GTF3A; MAZ; SP3.